Organism: Homo sapiens
Source: Enrichr library Enrichr Users Contributed Lists 2020
Set type: gene lists contributed by users
Resource: https://maayanlab.cloud/Enrichr

Genes (117):
MRM1, GCC1, HIBADH, PFDN4, ZNF722, ZNF266, MEF2A, TOMM7, APH1A, CMC4, ZNF486, CC2D1B, ME2, LRRC59, EIF4G2, TAPBP, TBC1D7, FAM199X, WDR6, TAF8, FYTTD1, ZNF740, RALBP1, TTC32, LAMTOR2,
PRDX3, TVP23C, ERGIC3, TBC1D9B, SLC35E3, MICU1, SRRD, PMF1, PFDN2, CUL4B, NTMT1, GTPBP8, ZNF562, ESD, BCAP31, ZFAND6, GEMIN7, STOM, SENP5, WIPI2, ZNF561, SPRYD3, MCU, TVP23B, UBAC2,
GLCE, HEBP1, RNF13, SMAP1, TMEM69, NELFCD, ZNF506, NOM1, KIAA1191, GSR, EDEM3, MRPL11, TOMM6, BLZF1, CDK12, WDR20, NACC2, GTPBP10, PPP2R2D, NPRL3, KCTD21, GOLGA3, NUDT9, VTI1A, TMEM127,
SYNJ2BP, MRPS14, NDUFB7, TVP23C-CDRT4, CCDC51, PMF1-BGLAP, SUGT1, NQO2, RMND5B, THAP4, PPARA, ZC3H15, DESI1, TSR1, ARHGAP5, MSRA, PYURF, LSM14B, ZNF706, RUFY1, ZNF735, SGSM3, RMND5A, WRNIP1, NOL12,
ZNF623, NINJ1, TMEM120A, RMDN3, ZNF679, ZCCHC10, NFYB, TMEM101, OGFOD1, PITPNA, CSTF2T, HMGXB3, INF2, POLDIP3, SDHAF2, PAIP1, TMEM185B

Gene list: crispr specific
